# ductus deferens (part 2 of 2)

Organism: Mus musculus
Source: Alliance of Genome Resources curated wild-type expression
Aspect: anatomical structure

The ductus deferens (dd) (syn: vas deferens) (TS:24-TS:28) derives from nephric duct of male (TS:23). Connected to the dorsal anterior pelvic urethra via the ejaculatory duct. Comprised of epithelium, lamina propria and muscle and surrounded by serosa of ductus deferens. Also contains vasculature (TS:24-TS:28) and nerves are seen from birth (TS:27-TS:28).

Genes expressed here, continued:
- Itsn2: (TS28, knock-in reporter) PMID:24194600
- Ivl: (TS28, knock-in reporter) PMID:24194600
- Jazf1: (TS28, knock-in reporter) PMID:24194600
- Jtb: (TS28, knock-in reporter) PMID:24194600
- Junb: (TS28, knock-in reporter) PMID:24194600
- Kcna1 (potassium voltage-gated channel, shaker-related subfamily, member 1): (TS28, knock-in reporter) PMID:24194600
- Kcnab3: (TS28, knock-in reporter) PMID:24194600
- Kcnc2: (TS28, knock-in reporter) PMID:24194600
- Kcng4: (TS28, knock-in reporter) PMID:24194600
- Kcnh6: (TS28, knock-in reporter) PMID:24194600
- Kcnj13: (TS28, knock-in reporter) PMID:24194600
- Kcnj3: (TS28, knock-in reporter) PMID:24194600
- Kcnk18: (TS28, knock-in reporter) PMID:24194600
- Kdm1a: (TS28, RNA in situ); (TS24, RNA in situ); 2 more
- Kifc3 (kinesin family member C3): (TS28, knock-in reporter) PMID:24194600
- Kiss1r: (TS28, knock-in reporter) PMID:24194600
- Klf14: (TS28, knock-in reporter) PMID:24194600
- Klf9: (TS28, knock-in reporter) PMID:24194600
- Klhl10: (TS28, knock-in reporter) PMID:24194600
- Klhl8: (TS28, knock-in reporter) PMID:24194600
- Kmo (kynurenine 3-monooxygenase): (TS28, knock-in reporter) PMID:24194600
- Krit1: (TS28, knock-in reporter) PMID:24194600
- Krt2: (TS28, knock-in reporter) PMID:24194600
- Krt5: (TS28, knock-in reporter) PMID:24194600
- Krt7: (TS25, RNA in situ)
- Krtap17-1: (TS28, knock-in reporter) PMID:24194600
- Lama4: (TS28, knock-in reporter) PMID:24194600
- Lamtor1: (TS28, knock-in reporter) PMID:24194600
- Lancl2: (TS28, knock-in reporter) PMID:24194600
- Lcn10: (TS28, knock-in reporter) PMID:24194600
- Ldlrad1: (TS28, knock-in reporter) PMID:24194600
- Lef1: (TS28, knock-in reporter) PMID:24194600
- Lep: (TS28, knock-in reporter) PMID:24194600
- Lgi4: (TS28, knock-in reporter) PMID:24194600
- Lhx1: (TS24, knock-in reporter) PMID:14695376; (TS25, knock-in reporter) PMID:14695376
- Lhx6: (TS28, knock-in reporter) PMID:24194600
- Lipe: (TS28, knock-in reporter) PMID:24194600
- Loricrin: (TS28, knock-in reporter) PMID:24194600
- Loxl4: (TS28, knock-in reporter) PMID:24194600
- Lpin3: (TS28, knock-in reporter) PMID:24194600
- Lrat: (TS28, knock-in reporter) PMID:24194600
- Lrfn3: (TS28, knock-in reporter) PMID:24194600
- Lrrc10: (TS28, knock-in reporter) PMID:24194600
- Lrrcc1: (TS28, knock-in reporter) PMID:24194600
- Lrrfip1: (TS28, knock-in reporter) PMID:24194600
- Lrrtm3: (TS28, knock-in reporter) PMID:24194600
- Lss: (TS28, knock-in reporter) PMID:24194600
- Lst1: (TS28, knock-in reporter) PMID:24194600
- Lta: (TS28, knock-in reporter) PMID:24194600
- Lum: (TS28, knock-in reporter) PMID:24194600
- Lypd6: (TS28, knock-in reporter) PMID:24194600
- Lypd6b: (TS28, knock-in reporter) PMID:24194600
- Lypla1: (TS28, knock-in reporter) PMID:24194600
- Lyplal1: (TS28, knock-in reporter) PMID:24194600
- Map3k12: (TS28, knock-in reporter) PMID:24194600
- Map3k8: (TS28, knock-in reporter) PMID:24194600
- Mas1: (TS28, knock-in reporter) PMID:24194600
- Matcap2: (TS28, knock-in reporter) PMID:24194600
- Mbd6: (TS28, knock-in reporter) PMID:24194600
- Mboat4: (TS28, knock-in reporter) PMID:24194600
- Mc1r: (TS28, knock-in reporter) PMID:24194600
- Mcam: (TS28, knock-in reporter) PMID:24194600
- Med1: (TS28, knock-in reporter) PMID:24194600
- Med28: (TS28, knock-in reporter) PMID:24194600
- Mettl28 (methyltransferase like 28): (TS28, knock-in reporter) PMID:24194600
- Mfsd2a: (TS28, knock-in reporter) PMID:24194600
- Mgat4f: (TS28, knock-in reporter) PMID:24194600
- Mgl2: (TS28, knock-in reporter) PMID:24194600
- Micos13: (TS28, knock-in reporter) PMID:24194600
- Mif: (TS25, RNA in situ)
- Mif4gd: (TS28, knock-in reporter) PMID:24194600
- Mims2: (TS28, knock-in reporter) PMID:24194600
- Mlc1: (TS28, knock-in reporter) PMID:24194600
- Mlh3: (TS28, knock-in reporter) PMID:24194600
- Mmp15: (TS28, knock-in reporter) PMID:24194600
- Mmp23: (TS28, knock-in reporter) PMID:24194600
- Mogs: (TS28, knock-in reporter) PMID:24194600
- Mplkip: (TS28, knock-in reporter) PMID:24194600
- Mpp2: (TS28, knock-in reporter) PMID:24194600
- Mpv17l2: (TS28, knock-in reporter) PMID:24194600
- Mpzl1: (TS28, knock-in reporter) PMID:24194600
- Mrpl33: (TS28, knock-in reporter) PMID:24194600
- Mrpl47: (TS28, knock-in reporter) PMID:24194600
- Ms4a3 (membrane-spanning 4-domains, subfamily A, member 3): (TS28, knock-in reporter) PMID:24194600
- Msantd1: (TS28, knock-in reporter) PMID:24194600
- Msmb: (TS28, knock-in reporter) PMID:24194600
- Msx3: (TS28, knock-in reporter) PMID:24194600
- Mthfd1: (TS28, knock-in reporter) PMID:24194600
- Mthfd2: (TS28, knock-in reporter) PMID:24194600
- Mtnr1b: (TS28, knock-in reporter) PMID:24194600
- Mturn: (TS28, knock-in reporter) PMID:24194600
- Muc5ac: (TS28, knock-in reporter) PMID:24194600
- Mustn1: (TS28, knock-in reporter) PMID:24194600
- Myb: (TS28, knock-in reporter) PMID:24194600
- Mybl2: (TS28, knock-in reporter) PMID:24194600
- Myh10: (TS27, western) PMID:11121372; (TS28, western) PMID:11121372
- Myh11: (TS28, western) PMID:11121372; (TS28, RNA in situ) PMID:17452023; 3 more
- Myh9 (myosin, heavy polypeptide 9, non-muscle): (TS28, western) PMID:11121372; (TS27, western) PMID:11121372
- Mylk: (TS27, western) PMID:11121372; (TS28, western) PMID:11121372
- Myof: (TS28, knock-in reporter) PMID:24194600
- Myrip: (TS28, knock-in reporter) PMID:24194600
- N4bp3: (TS28, knock-in reporter) PMID:24194600
- Nadsyn1: (TS28, knock-in reporter) PMID:24194600
- Nampt: (TS28, knock-in reporter) PMID:24194600
- Nck1: (TS28, knock-in reporter) PMID:24194600
- Ncoa1: (TS28, knock-in reporter) PMID:24194600
- Ncoa5: (TS28, knock-in reporter) PMID:24194600
- Ncoa7: (TS28, knock-in reporter) PMID:24194600
- Ndrg1: (TS28, knock-in reporter) PMID:24194600
- Ndufc2: (TS28, knock-in reporter) PMID:24194600
- Negr1: (TS28, knock-in reporter) PMID:24194600
- Neil1: (TS28, knock-in reporter) PMID:24194600
- Nepn: (TS28, knock-in reporter) PMID:24194600
- Nfil3: (TS28, knock-in reporter) PMID:24194600
- Nhlh2: (TS28, knock-in reporter) PMID:24194600
- Nhsl1: (TS28, knock-in reporter) PMID:24194600
- Nkg7: (TS28, knock-in reporter) PMID:24194600
- Nme2: (TS28, knock-in reporter) PMID:24194600
- Nmral1: (TS28, knock-in reporter) PMID:24194600
- Nmur1: (TS28, knock-in reporter) PMID:24194600
- Nol4l: (TS28, knock-in reporter) PMID:24194600
- Nos1ap: (TS28, knock-in reporter) PMID:24194600
- Notch3 (notch 3): (TS28, knock-in reporter) PMID:24194600
- Nphp1: (TS28, knock-in reporter) PMID:24194600
- Npr3: (TS28, knock-in reporter) PMID:24194600
- Nr1h3: (TS28, knock-in reporter) PMID:24194600
- Nr2c2: (TS28, knock-in reporter) PMID:24194600
- Nr3c1: (TS28, RT-PCR) PMID:30698747
- Nr6a1: (TS28, knock-in reporter) PMID:24194600
- Nsg1: (TS28, knock-in reporter) PMID:24194600
- Ntn4: (TS28, knock-in reporter) PMID:24194600
- Nudt13: (TS28, knock-in reporter) PMID:24194600
- Nudt14: (TS28, knock-in reporter) PMID:24194600
- Nudt19: (TS28, knock-in reporter) PMID:24194600
- Nudt5: (TS28, knock-in reporter) PMID:24194600
- Nup133: (TS28, knock-in reporter) PMID:24194600
- Nup62: (TS28, knock-in reporter) PMID:24194600
- Nxn: (TS28, knock-in reporter) PMID:24194600
- Oas1g: (TS28, knock-in reporter) PMID:24194600
- Odad1: (TS28, knock-in reporter) PMID:24194600
- Odf4 (outer dense fiber of sperm tails 4): (TS28, knock-in reporter) PMID:24194600
- Olah: (TS28, knock-in reporter) PMID:24194600
- Orai1: (TS28, knock-in reporter) PMID:24194600
- Otoa: (TS28, knock-in reporter) PMID:24194600
- P2ry13: (TS28, knock-in reporter) PMID:24194600
- P3h1: (TS28, knock-in reporter) PMID:24194600
- P3h3: (TS28, knock-in reporter) PMID:24194600
- P4hb: (TS28, knock-in reporter) PMID:24194600
- Padi2 (peptidyl arginine deiminase, type II): (TS28, knock-in reporter) PMID:24194600
- Padi6: (TS28, knock-in reporter) PMID:24194600
- Panx1: (TS28, knock-in reporter) PMID:24194600
- Panx2: (TS28, knock-in reporter) PMID:24194600
- Papln: (TS28, knock-in reporter) PMID:24194600
- Papolb (poly (A) polymerase beta (testis specific)): (TS28, knock-in reporter) PMID:24194600
- Parp11: (TS28, knock-in reporter) PMID:24194600
- Parp12: (TS28, knock-in reporter) PMID:24194600
- Pate2: (TS28, knock-in reporter) PMID:24194600
- Patl1: (TS28, knock-in reporter) PMID:24194600
- Patz1: (TS28, knock-in reporter) PMID:24194600
- Pax7: (TS28, knock-in reporter) PMID:24194600
- Pcdh18 (protocadherin 18): (TS28, knock-in reporter) PMID:24194600
- Pcgf2: (TS28, knock-in reporter) PMID:24194600
- Pde3b: (TS28, knock-in reporter) PMID:24194600
- Pde4dip: (TS28, knock-in reporter) PMID:24194600
- Pde6b: (TS28, knock-in reporter) PMID:24194600
- Pdk1: (TS28, knock-in reporter) PMID:24194600
- Pdk4: (TS28, knock-in reporter) PMID:24194600
- Pdx1: (TS28, knock-in reporter) PMID:24194600
- Peli1: (TS28, knock-in reporter) PMID:24194600
- Peli3: (TS28, knock-in reporter) PMID:24194600
- Pelo: (TS25, RNA in situ)
- Pfdn5: (TS28, knock-in reporter) PMID:24194600
- Pfn4: (TS28, knock-in reporter) PMID:24194600
- Phc3: (TS28, knock-in reporter) PMID:24194600
- Phf24: (TS28, knock-in reporter) PMID:24194600
- Phpt1: (TS28, knock-in reporter) PMID:24194600
- Phtf1: (TS28, knock-in reporter) PMID:24194600
- Pigm: (TS28, knock-in reporter) PMID:24194600
- Pigo: (TS28, knock-in reporter) PMID:24194600
- Pigq: (TS28, knock-in reporter) PMID:24194600
- Pja2: (TS28, knock-in reporter) PMID:24194600
- Pla2g4b: (TS28, knock-in reporter) PMID:24194600
- Plag1: (TS28, RT-PCR) PMID:15606491
- Plat: (TS28, knock-in reporter) PMID:24194600
- Plcb2: (TS28, knock-in reporter) PMID:24194600
- Plcb4: (TS28, knock-in reporter) PMID:24194600
- Plcd4: (TS28, knock-in reporter) PMID:24194600
- Plekha8: (TS28, knock-in reporter) PMID:24194600
- Plin4: (TS28, knock-in reporter) PMID:24194600
- Plpp6 (phospholipid phosphatase 6): (TS28, knock-in reporter) PMID:24194600
- Plscr3: (TS28, knock-in reporter) PMID:24194600
- Pmch (pro-melanin-concentrating hormone): (TS28, knock-in reporter) PMID:24194600
- Pmepa1: (TS28, knock-in reporter) PMID:24194600
- Pmpcb: (TS28, knock-in reporter) PMID:24194600
- Pms1: (TS28, knock-in reporter) PMID:24194600
- Poc1b: (TS28, knock-in reporter) PMID:24194600
- Podxl2: (TS28, knock-in reporter) PMID:24194600
- Polr1a: (TS28, knock-in reporter) PMID:24194600
- Polr1g: (TS28, knock-in reporter) PMID:24194600
- Pom121: (TS28, knock-in reporter) PMID:24194600
- Popdc1: (TS28, knock-in reporter) PMID:24194600
- Popdc3: (TS28, knock-in reporter) PMID:24194600
- Pou2af1: (TS28, knock-in reporter) PMID:24194600
- Pou2f3: (TS28, knock-in reporter) PMID:24194600
- Ppbp: (TS28, knock-in reporter) PMID:24194600
- Ppdpf: (TS28, knock-in reporter) PMID:24194600
- Ppp2cb: (TS28, knock-in reporter) PMID:24194600
- Ppp3r2: (TS28, knock-in reporter) PMID:24194600
- Pptc7: (TS28, knock-in reporter) PMID:24194600
- Pramel17: (TS28, knock-in reporter) PMID:24194600
- Prelp: (TS28, knock-in reporter) PMID:24194600
- Prf1: (TS28, knock-in reporter) PMID:24194600
- Prg2: (TS28, knock-in reporter) PMID:24194600
- Prg3 (proteoglycan 3): (TS28, knock-in reporter) PMID:24194600
- Prkab1: (TS28, knock-in reporter) PMID:24194600
- Prkcq: (TS28, knock-in reporter) PMID:24194600
- Prl7b1: (TS28, knock-in reporter) PMID:24194600
- Prodh: (TS28, knock-in reporter) PMID:24194600
- Prpf18: (TS28, knock-in reporter) PMID:24194600
- Prpf38b (PRP38 pre-mRNA processing factor 38 (yeast) domain containing B): (TS28, knock-in reporter) PMID:24194600
- Prr15l: (TS28, knock-in reporter) PMID:24194600
- Prr27: (TS28, knock-in reporter) PMID:24194600
- Prr35: (TS28, knock-in reporter) PMID:24194600
- Prss1 (serine protease 1 (trypsin 1)): (TS28, knock-in reporter) PMID:24194600
- Prss3b: (TS28, knock-in reporter) PMID:24194600
- Prune1: (TS28, knock-in reporter) PMID:24194600
- Psap: (TS28, RNA in situ) PMID:7992842
- Psca: (TS28, knock-in reporter) PMID:24194600
- Psen1: (TS28, knock-in reporter) PMID:24194600
- Psme1: (TS28, knock-in reporter) PMID:24194600
- Ptgdr: (TS28, knock-in reporter) PMID:24194600
- Ptger2: (TS28, knock-in reporter) PMID:24194600
- Ptk2 (PTK2 protein tyrosine kinase 2): (TS25, RNA in situ)
- Ptma: (TS28, knock-in reporter) PMID:24194600
- Ptpn14: (TS28, knock-in reporter) PMID:24194600
- Ptprs: (TS28, knock-in reporter) PMID:24194600
- Pum2: (TS28, knock-in reporter) PMID:24194600
- Pygo2: (TS28, knock-in reporter) PMID:24194600
- R3hdm1: (TS28, knock-in reporter) PMID:24194600
- Rabl6: (TS28, knock-in reporter) PMID:24194600
- Rac1: (TS25, RNA in situ)
- Rad9a: (TS28, knock-in reporter) PMID:24194600
- Ranbp10: (TS28, knock-in reporter) PMID:24194600
- Ranbp2: (TS28, knock-in reporter) PMID:24194600
- Rara: (TS28, RNase protection) PMID:8388780
- Rarb: (TS28, RNase protection) PMID:8388780
- Rasd1: (TS28, knock-in reporter) PMID:24194600
- Rassf8 (Ras association (RalGDS/AF-6) domain family (N-terminal) member 8): (TS28, knock-in reporter) PMID:24194600
- Rbm34: (TS28, knock-in reporter) PMID:24194600
- Rbp4: (TS28, knock-in reporter) PMID:24194600
- Rcn3: (TS28, knock-in reporter) PMID:24194600
- Recql4: (TS28, knock-in reporter) PMID:24194600
- Reg2 (regenerating islet-derived 2): (TS28, knock-in reporter) PMID:24194600
- Retsat (retinol saturase (all trans retinol 13,14 reductase)): (TS28, knock-in reporter) PMID:24194600
- Rfx8: (TS28, knock-in reporter) PMID:24194600
- Rgcc: (TS28, knock-in reporter) PMID:24194600
- Rhpn1: (TS28, knock-in reporter) PMID:24194600
- Rilp: (TS28, knock-in reporter) PMID:24194600
- Rimoc1: (TS28, knock-in reporter) PMID:24194600
- Rims3: (TS28, knock-in reporter) PMID:24194600
- Riok2: (TS28, knock-in reporter) PMID:24194600
- Ripk3: (TS28, knock-in reporter) PMID:24194600
- Rmp64: (TS28, knock-in reporter) PMID:24194600
- Rnf10: (TS28, knock-in reporter) PMID:24194600
- Rnf225: (TS28, knock-in reporter) PMID:24194600
- Rnf31: (TS28, knock-in reporter) PMID:24194600
- Rnft2: (TS28, knock-in reporter) PMID:24194600
- Robo4: (TS28, knock-in reporter) PMID:24194600
- Rp9: (TS28, knock-in reporter) PMID:24194600
- Rpl7l1: (TS28, knock-in reporter) PMID:24194600
- Rrm1: (TS28, knock-in reporter) PMID:24194600
- Rrm2: (TS28, knock-in reporter) PMID:24194600
- Rsph1: (TS28, knock-in reporter) PMID:24194600
- Rspo1: (TS28, knock-in reporter) PMID:24194600
- Rtn4r (reticulon 4 receptor): (TS28, knock-in reporter) PMID:24194600
- S100a6: (TS28, knock-in reporter) PMID:24194600
- Saa3: (TS28, knock-in reporter) PMID:24194600
- Sacm1l (SAC1 suppressor of actin mutations 1-like (yeast)): (TS28, knock-in reporter) PMID:24194600
- Samd9l: (TS28, knock-in reporter) PMID:24194600
- Saxo4: (TS28, knock-in reporter) PMID:24194600
- Saxo5: (TS28, knock-in reporter) PMID:24194600
- Sbk1: (TS28, knock-in reporter) PMID:24194600
- Scarb1: (TS28, knock-in reporter) PMID:24194600
- Scart2 (scavenger receptor family member expressed on T cells 2): (TS28, knock-in reporter) PMID:24194600
- Scmh1: (TS25, RNA in situ)
- Scx (scleraxis scleraxis bHLH transcription factor): (TS28, knock-in reporter) PMID:24194600
- Selenbp1 (selenium binding protein 1): (TS28, knock-in reporter) PMID:24194600
- Semg1: (TS28, knock-in reporter) PMID:24194600
- Serpinf1: (TS28, knock-in reporter) PMID:24194600
- Sertad4b: (TS28, knock-in reporter) PMID:24194600
- Sgpl1: (TS28, knock-in reporter) PMID:24194600
- Sh2d7: (TS28, knock-in reporter) PMID:24194600
- Shf: (TS28, knock-in reporter) PMID:24194600
- Shisa4: (TS28, knock-in reporter) PMID:24194600
- Sidt1: (TS28, knock-in reporter) PMID:24194600
- Siglec1: (TS28, knock-in reporter) PMID:24194600
- Sigmar1: (TS28, knock-in reporter) PMID:24194600
- Sik1: (TS28, knock-in reporter) PMID:24194600
- Sirpa: (TS28, knock-in reporter) PMID:24194600
- Slc10a2: (TS28, knock-in reporter) PMID:24194600
- Slc10a4: (TS28, knock-in reporter) PMID:24194600
- Slc13a3: (TS28, knock-in reporter) PMID:24194600
- Slc17a9: (TS28, knock-in reporter) PMID:24194600
- Slc25a1: (TS28, knock-in reporter) PMID:24194600
- Slc25a24: (TS28, knock-in reporter) PMID:24194600
- Slc25a25: (TS28, knock-in reporter) PMID:24194600
- Slc25a3: (TS28, knock-in reporter) PMID:24194600
- Slc29a4: (TS28, knock-in reporter) PMID:24194600
- Slc35b4: (TS28, knock-in reporter) PMID:24194600
- Slc35d1: (TS28, knock-in reporter) PMID:24194600
- Slc35g1: (TS28, knock-in reporter) PMID:24194600
- Slc38a11: (TS28, knock-in reporter) PMID:24194600
- Slc39a4: (TS28, knock-in reporter) PMID:24194600
- Slc39a5: (TS28, knock-in reporter) PMID:24194600
- Slc39a7: (TS28, knock-in reporter) PMID:24194600
- Slc3a1: (TS28, knock-in reporter) PMID:24194600
- Slc41a1: (TS28, knock-in reporter) PMID:24194600
- Slc45a3: (TS28, knock-in reporter) PMID:24194600
- Slc47a2: (TS28, knock-in reporter) PMID:24194600
- Slc6a5: (TS28, knock-in reporter) PMID:24194600
- Slc7a13: (TS28, knock-in reporter) PMID:24194600
- Slc9b2: (TS28, knock-in reporter) PMID:24194600
- Slfn1: (TS28, knock-in reporter) PMID:24194600
- Slitrk1: (TS28, knock-in reporter) PMID:24194600
- Slurp1: (TS28, knock-in reporter) PMID:24194600
- Smagp: (TS28, knock-in reporter) PMID:24194600
- Smarcad1: (TS28, knock-in reporter) PMID:24194600
- Smarcd2: (TS28, knock-in reporter) PMID:24194600
- Smim11 (small integral membrane protein 11): (TS28, knock-in reporter) PMID:24194600
- Smim8: (TS28, knock-in reporter) PMID:24194600
- Snai2: (TS25, RNA in situ)
- Snai3: (TS28, knock-in reporter) PMID:24194600
- Snph (syntaphilin): (TS28, knock-in reporter) PMID:24194600
- Snx21: (TS28, knock-in reporter) PMID:24194600
- Snx22: (TS28, knock-in reporter) PMID:24194600
- Snx27: (TS28, knock-in reporter) PMID:24194600
- Socs1: (TS28, knock-in reporter) PMID:24194600
- Sofu1 (sperm-oocyte fusion factor 1): (TS28, knock-in reporter) PMID:24194600
- Sost: (TS27, knock-in reporter) PMID:23994639
- Sox10: (TS28, knock-in reporter) PMID:24194600
- Sox30: (TS28, knock-in reporter) PMID:24194600
- Sox9: (TS24, knock-in reporter) PMID:19384968
- Spast: (TS28, knock-in reporter) PMID:24194600
- Spata2: (TS28, knock-in reporter) PMID:24194600
- Spata22: (TS28, knock-in reporter) PMID:24194600
- Spata6: (TS28, knock-in reporter) PMID:24194600
- Spdye4b: (TS28, knock-in reporter) PMID:24194600
- Spef1: (TS28, knock-in reporter) PMID:24194600
- Spink2: (TS28, knock-in reporter) PMID:24194600
- Spmap2l: (TS28, knock-in reporter) PMID:24194600
- Spmip2: (TS28, knock-in reporter) PMID:24194600
- Spo11: (TS28, knock-in reporter) PMID:24194600
- Srd5a2: (TS28, RNA in situ); (TS25, RNA in situ)
- Srsf11: (TS28, knock-in reporter) PMID:24194600
- Ssbp2: (TS28, knock-in reporter) PMID:24194600
- St14 (suppression of tumorigenicity 14 (colon carcinoma)): (TS28, knock-in reporter) PMID:24194600
- Stc1: (TS25, immunohistochemistry) PMID:11146507; (TS25, RNA in situ) PMID:11146507
- Sting1 (stimulator of interferon response cGAMP interactor 1): (TS28, knock-in reporter) PMID:24194600
- Stra6l: (TS28, knock-in reporter) PMID:24194600
- Stx1a: (TS28, knock-in reporter) PMID:24194600
- Stxbp5l: (TS28, knock-in reporter) PMID:24194600
- Sugt1: (TS28, knock-in reporter) PMID:24194600
- Sumf1: (TS28, knock-in reporter) PMID:24194600
- Sumo1: (TS28, knock-in reporter) PMID:24194600
- Syndig1l: (TS28, knock-in reporter) PMID:24194600
- Syne3: (TS28, knock-in reporter) PMID:24194600
- Synm: (TS28, knock-in reporter) PMID:24194600
- Synrg: (TS28, knock-in reporter) PMID:24194600
- Syt17: (TS28, knock-in reporter) PMID:24194600
- Taar2: (TS28, knock-in reporter) PMID:24194600
- Taf6: (TS28, knock-in reporter) PMID:24194600
- Taf8: (TS28, knock-in reporter) PMID:24194600
- Tarbp1: (TS28, knock-in reporter) PMID:24194600
- Tatdn2: (TS28, knock-in reporter) PMID:24194600
- Tbc1d1: (TS28, knock-in reporter) PMID:24194600
- Tbc1d24: (TS28, knock-in reporter) PMID:24194600
- Tbr1: (TS28, knock-in reporter) PMID:24194600
- Tbx10: (TS28, knock-in reporter) PMID:24194600
- Tcf21: (TS26, RNA in situ) PMID:9733105
- Tdo2: (TS28, knock-in reporter) PMID:24194600
- Tdrp: (TS28, knock-in reporter) PMID:24194600
- Terb1: (TS28, knock-in reporter) PMID:24194600
- Tespa1: (TS28, knock-in reporter) PMID:24194600
- Tfap4: (TS28, knock-in reporter) PMID:24194600
- Tfeb: (TS28, knock-in reporter) PMID:24194600
- Tfec: (TS28, knock-in reporter) PMID:24194600
- Thada: (TS28, knock-in reporter) PMID:24194600
- Thbd: (TS28, knock-in reporter) PMID:24194600
- Thpo (thrombopoietin): (TS28, knock-in reporter) PMID:24194600
- Tiparp: (TS28, knock-in reporter) PMID:24194600
- Tjp2: (TS27, RNA in situ)
- Tlr2: (TS28, knock-in reporter) PMID:24194600
- Tlr4: (TS28, knock-in reporter) PMID:24194600
- Tm4sf4: (TS28, knock-in reporter) PMID:24194600
- Tmbim7 (transmembrane BAX inhibitor motif containing 7): (TS28, knock-in reporter) PMID:24194600
- Tmed10: (TS28, knock-in reporter) PMID:24194600
- Tmem106b: (TS28, knock-in reporter) PMID:24194600
- Tmem114: (TS28, knock-in reporter) PMID:24194600
- Tmem119: (TS28, knock-in reporter) PMID:24194600
- Tmem138: (TS28, knock-in reporter) PMID:24194600
- Tmem174: (TS28, knock-in reporter) PMID:24194600
- Tmem184b: (TS28, knock-in reporter) PMID:24194600
- Tmem248: (TS28, knock-in reporter) PMID:24194600
- Tmem256: (TS28, knock-in reporter) PMID:24194600
- Tmem43: (TS28, knock-in reporter) PMID:24194600
- Tmem97: (TS28, knock-in reporter) PMID:24194600
- Tmprss11b: (TS28, knock-in reporter) PMID:24194600
- Tmprss2: (TS28, RT-PCR) PMID:16428450
- Tmtc3: (TS28, knock-in reporter) PMID:24194600
- Tmtc4: (TS28, knock-in reporter) PMID:24194600
- Tmub2: (TS28, knock-in reporter) PMID:24194600
- Tnfrsf17: (TS28, knock-in reporter) PMID:24194600
- Tnfrsf18: (TS28, knock-in reporter) PMID:24194600
- Tnfsf10 (tumor necrosis factor (ligand) superfamily, member 10): (TS28, knock-in reporter) PMID:24194600
- Tnpo2: (TS28, knock-in reporter) PMID:24194600
- Toporsl: (TS28, knock-in reporter) PMID:24194600
- Tox: (TS28, knock-in reporter) PMID:24194600
- Trappc2b: (TS28, knock-in reporter) PMID:24194600
- Trib1: (TS28, knock-in reporter) PMID:24194600
- Trib2: (TS28, knock-in reporter) PMID:24194600
- Trim3: (TS28, knock-in reporter) PMID:24194600
- Trim30b: (TS28, knock-in reporter) PMID:24194600
- Trim50: (TS28, knock-in reporter) PMID:24194600
- Trim59: (TS28, knock-in reporter) PMID:24194600
- Trim71: (TS28, knock-in reporter) PMID:24194600
- Tslp: (TS28, knock-in reporter) PMID:24194600
- Tst: (TS28, knock-in reporter) PMID:24194600
- Twf2: (TS28, knock-in reporter) PMID:24194600
- Twist2: (TS28, knock-in reporter) PMID:24194600
- Txk: (TS28, knock-in reporter) PMID:24194600
- Txndc5 (thioredoxin domain containing 5): (TS28, knock-in reporter) PMID:24194600
- Ube2e2: (TS28, knock-in reporter) PMID:24194600
- Ublcp1: (TS28, knock-in reporter) PMID:24194600
- Ubp1: (TS28, knock-in reporter) PMID:24194600
- Ubxn2a: (TS28, knock-in reporter) PMID:24194600
- Ubxn7: (TS28, knock-in reporter) PMID:24194600
- Ucn3: (TS28, knock-in reporter) PMID:24194600
- Unc119: (TS28, knock-in reporter) PMID:24194600
- Unc13b: (TS28, knock-in reporter) PMID:24194600
- Usp9x: (TS28, RT-PCR) PMID:9384609
- Uts2b: (TS28, knock-in reporter) PMID:24194600
- Vps4a: (TS28, knock-in reporter) PMID:24194600
- Vps9d1: (TS28, knock-in reporter) PMID:24194600
- Vsir: (TS28, knock-in reporter) PMID:24194600
- Vti1a: (TS28, knock-in reporter) PMID:24194600
- Vwa1: (TS28, knock-in reporter) PMID:24194600
- Wbp1l: (TS28, knock-in reporter) PMID:24194600
- Wdr1: (TS28, knock-in reporter) PMID:24194600
- Wdr59: (TS28, knock-in reporter) PMID:24194600
- Wfdc1: (TS28, knock-in reporter) PMID:24194600
- Wnt1: (TS28, knock-in reporter) PMID:24194600
- Wnt10a: (TS28, knock-in reporter) PMID:24194600
- Wnt10b (WNT family member 10B): (TS28, knock-in reporter) PMID:24194600
- Wnt11: (TS28, knock-in reporter) PMID:24194600
- Wnt2b: (TS28, knock-in reporter) PMID:24194600
- Wnt5b (WNT family member 5B): (TS28, knock-in reporter) PMID:24194600
- Wnt7a: (TS25, RNA in situ) PMID:21936019; (TS25, RNA in situ)
- Wtip: (TS28, knock-in reporter) PMID:24194600
- Yju2: (TS28, knock-in reporter) PMID:24194600
- Ypel3: (TS28, knock-in reporter) PMID:24194600
- Zbed4: (TS28, knock-in reporter) PMID:24194600
- Zbtb5 (zinc finger and BTB domain containing 5): (TS28, knock-in reporter) PMID:24194600
- Zc3hav1l: (TS28, knock-in reporter) PMID:24194600
- Zdhhc23: (TS28, knock-in reporter) PMID:24194600
- Zdhhc3: (TS28, knock-in reporter) PMID:24194600
- Zfp111: (TS28, knock-in reporter) PMID:24194600
- Zfp142: (TS28, knock-in reporter) PMID:24194600
- Zfp148: (TS28, knock-in reporter) PMID:24194600
- Zfp235: (TS28, knock-in reporter) PMID:24194600
- Zfp395: (TS28, knock-in reporter) PMID:24194600
- Zfp459: (TS28, knock-in reporter) PMID:24194600
- Zfp580: (TS28, knock-in reporter) PMID:24194600
- Zfp609: (TS28, knock-in reporter) PMID:24194600
- Zfp871: (TS28, knock-in reporter) PMID:24194600
- Zfp930: (TS28, knock-in reporter) PMID:24194600
- Zfpl1: (TS28, knock-in reporter) PMID:24194600
- Zfyve21: (TS28, knock-in reporter) PMID:24194600
- Zhx3: (TS28, knock-in reporter) PMID:24194600
- Zscan21: (TS28, knock-in reporter) PMID:24194600
- Zswim5: (TS28, knock-in reporter) PMID:24194600
- Zzef1: (TS28, knock-in reporter) PMID:24194600

Further genes annotated to more specific terms (5):
- Lhfpl2 (lipoma HMGIC fusion partner-like 2)
- Tbx3 (T-box 3)
- Abhd2 (abhydrolase domain containing 2)
- Brd2 (bromodomain containing 2)
- Gba1 (glucosylceramidase beta 1)

Identifier: EMAPA:18681
Parent terms: is a male associated reproductive structure; is a male reproductive gland or organ; part of male reproductive system
Child terms with annotated genes: muscle of ductus deferens (8); epithelium of ductus deferens (23); vasculature of ductus deferens (7); lamina propria of ductus deferens (1)
